Transcription factor: ZNF428 (zinc finger protein 428)
Species: Homo sapiens
Database: ChEA3, Enrichr query co-occurrence library
Content: the 300 genes that most often appear with the factor in gene lists submitted for enrichment analysis

Co-occurring genes (297):
MRPS12 NCOA3 ITM2C BHLHE40 DDR2 LRIG1 DPYSL2 CKB CIRBP HSPB1 PRNP MRPS7 DDOST FSCN1 TMSB10 HSP90AA1 CRIP2 HOOK2 MRPL41 TUBA1A MLF2 GPX4 CDKN1A DDIT4 JUND
STMN1 ACTB S100A9 CSTB CTDSP2 LDHB MDK MARCKSL1 TUBB3 JUN ID3 GDF15 TLE5 VIM POLR1B LSM4 RABAC1 TRAF3 LGALS1 RPLP1 EGR1 PRMT1 PTMA SOX4 TUBB2A
ACTG1 EPRS1 RPS15 BASP1 DDAH2 GUK1 IGFBP2 TXNIP DBN1 TUBA1B SRMS HSPA8 S100A6 PGLS PRKCSH ID1 EEF2 PTOV1 PKN1 APOE H2AX H1-10 MARCKS MTCH1 AP2S1
FASN SMIM29 PKM CST3 PTMS EIF5A RPS14 SCAND1 NOP53 SOAT2 ATP5F1D TOMM40 RPS19 EIF1 JUNB PAFAH1B3 TUBB2B RPL36 SLC25A21 NDUFS7 UQCRQ PFN1 GPX1 PRDX5 HMGA1
NUDC RPLP2 RPS5 MFGE8 IFITM3 CHCHD10 HSP90AB1 CAMK2N1 PPP1R14B UCHL1 CALM3 MBD3 RPL8 PXDN KLF2 FTH1 COX8A RAN GAPDH MYC TMEM160 MT2A FOS CFL1 MRTFA
RPS9 RMRP CCND1 PCBP4 HSPE1 HNRNPA0 CELSR1 SET YBX1 COX6B1 ASNS LMNA ATOX1 ID2 RPL35 ENO1 KHSRP SSBP4 NDUFB7 PLPPR3 FABP5P1 ATP6V0E2 SLC25A5 HNRNPA2B1 ROMO1
FBL ELOB STMN3 RCC2 RPL18 EFNA2 TUBB4B EDF1 SH3BGRL3 ACOT7 RPL12 TPI1 DCTPP1 AURKB DNPEP PEBP1 IFITM2 YWHAQ EIF4A2 PIN1 COX5A S100A10 HOOK1 RPS11 MYL6
PDLIM7 MXD4 POLR2I NHP2 VSIG2 UPP1 SERF2 SAE1 FKBP4 MRPL12 SDF2L1 DPYSL3 BANF1 RPS8 MRPL13 NREP PPDPF EVL RPS28 PSMA7 RPS21 RPL27A PHLDA1 ARHGDIA RPS2
PDPK1 CITED2 H1-2 POLR1G LDHA PFDN5 DUSP12 MAP1LC3A SLC2A3 TRIM28 CADM4 EIF3K GADD45G DRAP1 GNAS SQSTM1 RPS24 FANCA TIMP1 TSC22D1 SERPINB8 FKBP8 TPM1 SOD1 BEX3
RPL27 CEBPB RPS20 TNFRSF12A HCFC1R1 PHGDH ANP32B AURKAIP1 RPL31 CTXN1 FAU SLC7A5 SNRPF CDK4 TMEM132A DYNLL1 RPL10A LSM2 ATP1B1 LSM7 NDUFS8 BTG2 ATP5IF1 GALK1 BSG
ABCB1 ALDOA GRN MACROH2A1 SERPINE2 MGST3 GSN RPL37A NENF RPS16 PITRM1 FADS1 CACNA1A PLD3 TIMM13 COLEC11 SLC1A5 UBA52 DUSP6 NUCLEOLIN FLNB PHPT1 RPLP0 RPS13 COX4I1
RPL14 SHMT2 PARK7 GNAI2 UBE2S EMP3 RPS15A SPARC RPL26 RHOB TSPAN13 GTPBP4 PSMB5 RANBP1 ARL2 HHAT ATP6V1F CCDC85B H2AZ1 RPL22 YWHAH TBCB
